Organism: Caenorhabditis elegans
Source: WormEnrichr library GO Biological Process GeneRIF Predicted zscore
Set type: genes predicted for the term from their co-expression with genes already linked to it

Genes (200):
unc-103, pdfr-1, K09F5.6, marc-5, sem-4, mrp-1, unc-83, nrx-1, unc-10, atgp-1, nhr-40, mfsd-6, dlk-1, cmk-1, rgs-6, Y64G10A.7, sipa-1, gar-2, trp-2, ZC581.9, cdka-1, lgc-39, trk-1, ctbp-1, olrn-1,
plc-1, nhr-1, ilcr-1, slo-1, C29H12.6, jnk-1, unc-13, lec-3, T23F2.2, cpna-5, ZC190.4, gbb-1, unc-2, pde-4, unc-53, F28C1.3, daf-5, H11E01.3, rimb-1, abts-3, lin-14, tax-6, seb-3, rbf-1, fmil-1,
ncs-2, cest-19, madd-4, unc-73, exc-7, dmsr-8, syg-1, pitp-1, ccb-1, jph-1, tmc-1, spv-1, jac-1, nfki-1, T28D6.4, tpa-1, kin-29, kcc-2, dmsr-1, frm-3, K05F1.6, shn-1, unc-58, rhgf-1, lin-59,
C34F6.10, H01G02.3, zag-1, cab-1, bar-1, plx-2, unc-104, unc-64, wdr-62, T12A7.2, Y54G2A.26, ZK265.7, egl-10, gfrl-1, inx-1, ncx-2, bam-2, unc-43, camt-1, dop-5, unc-7, ida-1, twk-2, F28E10.1, vhp-1,
F32B5.7, unc-49, nep-26, zfh-2, ckr-2, aex-3, ptl-1, gpcp-1, gid-2, jip-1, nlg-1, unc-79, T13H5.1, hda-4, F54E4.3, unc-80, acy-1, sma-9, nep-21, C26D10.6, nep-2, klc-2, mgl-2, C11E4.6, unc-18,
DH11.5, F21D12.3, unc-9, acy-3, F43B10.1, mec-1, pde-1, H10E21.5, egl-8, rig-3, dnbp-1, clip-1, dyc-1, unc-70, dgk-5, mig-39, F10E7.9, soc-2, egl-44, unc-16, rig-6, F54G2.1, mpz-1, nep-11, W05H12.1,
syd-1, egl-15, gpa-7, exc-5, kcnl-1, cccp-1, ceh-18, qui-1, cdh-1, tbc-16, sad-1, unc-1, B0198.3, egl-19, unc-14, hif-1, ptp-1, lev-10, ptp-3, deb-1, saeg-1, hlh-30, unc-41, gbb-2, lin-2,
ncx-4, kin-2, frm-8, egl-2, rpy-1, aat-5, F42C5.9, unc-44, tag-180, klp-4, rab-3, tom-1, unc-82, nrsn-1, dyn-1, bug-1, T28D6.5, nhr-3, nssp-70, dgk-1, cfi-1, dep-1, unc-36, lim-9, kin-1

Gene set: regulation of protein transport (GO:0051223)
